Structure: arcade cell
Species: Caenorhabditis elegans
Database: WormBase anatomy annotations
Description: Interfacial (hypodermal) cells which connect the hypodermal epithelium of the lips to the pharyngeal epithelium, firmly binding the inner tissue (the pharynx) to the outer bodywall (the hypodermis).
Identifier: WBbt:0005793
Parent terms: is a interfacial epithelial cell
Child terms with annotated genes: anterior arcade cell (956); posterior arcade cell (670)
Further genes annotated only to more specific terms: 687

Genes expressed here (35):
- igcm-3 (Ig-like domain-containing protein): WBPaper00033047
- dlg-1 (Disks large homolog 1): WBPaper00051293
- srp-1 (Serpin domain-containing protein): WBPaper00006525; WBPaper00038444
- prkl-1 (LIM zinc-binding domain-containing protein): uncertain, WBPaper00044287
- toh-1 (Zinc metalloproteinase nas-26): WBPaper00035910
- nas-25 (Zinc metalloproteinase nas-25): WBPaper00035910 | enriched, WBPaper00061340; WBPaper00065841
- ddr-2 (Discoidin domain-containing receptor tyrosine kinase B): WBPaper00006525 | enriched, WBPaper00065841
- M176.4 (lysoplasmalogenase): WBPaper00006525; WBPaper00038444
- pqn-73 (Prion-like-(Q/N-rich)-domain-bearing protein): WBPaper00046360
- agr-1 (Agrin): uncertain, WBPaper00030960
- spsb-1 (B30.2/SPRY domain-containing protein;SPRY domain-containing SOCS box protein 1;SPRY domain-containing SOCS box protein 4): WBPaper00044287 | enriched, WBPaper00061340
- pezo-1 (Piezo-type mechanosensitive ion channel component 1): WBPaper00062438 | uncertain, WBPaper00062168
- mir-52 (ncRNA): WBPaper00036127
- sox-2 (HMG box domain-containing protein;Transcription factor sox-2): WBPaper00047042; WBPaper00048517
- ten-1 (EGF-like domain-containing protein;Teneurin-1;Tox-GHH domain-containing protein): WBPaper00025239
- nas-7 (Zinc metalloproteinase nas-7): WBPaper00035910 | enriched, WBPaper00065841
- bus-18 (Lysophosphatidylinositol acyltransferase 10): WBPaper00032379
- ajm-1 (Apical junction molecule;Apical junction molecule ajm-1): WBPaper00045462 | enriched, WBPaper00050990
- mir-51 (ncRNA): WBPaper00036127
- pgp-14 (P-glycoprotein 14): enriched, WBPaper00050990; WBPaper00061340; WBPaper00065841
- nas-1 (Zinc metalloproteinase nas-1): WBPaper00035910 | enriched, WBPaper00061340
- lbp-5 (Fatty acid-binding protein homolog 5): WBPaper00006525 | enriched, WBPaper00065841
- pdf-2 (Pigment dispersing factor homolog pdf-2): partial, WBPaper00035124
- nas-37 (Zinc metalloproteinase nas-37): WBPaper00024579
- pha-4 (Defective pharyngeal development protein 4): WBPaper00003134 | enriched, WBPaper00065841
- igcm-1 (B-cell receptor CD22-like): WBPaper00033047 | enriched, WBPaper00065841
- txt-8 (Lipase ZK262.3): enriched, WBPaper00050990; WBPaper00061340; WBPaper00065841
- apl-1 (Amyloid-beta-like protein): WBPaper00037623
- wrk-1 (Ig-like domain-containing protein): WBPaper00033047
- mls-2 (Homeobox protein mls-2): uncertain, WBPaper00029055
- selt-1.1 (Thioredoxin reductase-like selenoprotein T homolog selt-1.1): WBPaper00051003
- W02F12.2 (Alkaline ceramidase): enriched, WBPaper00050990; WBPaper00061340; WBPaper00065841
- marg-1 (pharyngeal MARGginal cell marker): uncertain, WBPaper00046090
- pnc-1 (nicotinamidase): WBPaper00045161 | enriched, WBPaper00065841
- mir-53 (ncRNA): WBPaper00036127

Genes expressed here: WBPaper00006525 (26):
- mct-6 (Major facilitator superfamily (MFS) profile domain-containing protein)
- hosl-1 (Hormone-sensitive lipase)
- F09G2.8 (putative phospholipase D F09G2.8)
- clh-6 (Chloride channel protein)
- dve-1 (Homeobox protein dve-1)
- grl-13 (Ground-like domain-containing protein)
- snx-1 (PX domain-containing protein)
- tag-290 (BPTI/Kunitz inhibitor domain-containing protein)
- grl-1 (Ground-like domain-containing protein)
- bath-15 (BTB and MATH domain-containing protein 15;BTB domain-containing protein)
- set-1 (Histone-lysine N-methyltransferase set-1;SET domain-containing protein)
- T03F6.3 (Glucosamine-6-phosphate deaminase)
- grl-14 (Ground-like domain-containing protein)
- lin-13 (Zinc finger protein lin-13)
- grl-27 (Ground-like domain-containing protein)
- cdk-12 (Cyclin-dependent kinase 12)
- ephx-1 (SH2 domain-containing protein)
- F53E4.1 (Kelch domain-containing protein 10;Kelch domain-containing protein 3)
- snb-1 (Synaptobrevin-1)
- gana-1 (Alpha-galactosidase)
- ipla-1 (Intracellular phospholipase A1)
- grl-21 (Ground-like domain-containing protein)
- grl-17 (Ground-like domain-containing protein)
- C25E10.12 (UPF0046 protein C25E10.12)
- egl-19 (Voltage-dependent L-type calcium channel subunit alpha)
- nck-1 (NCK (Non-Catalytic region of tyrosine Kinase) adaptor protein family)

Genes expressed here: enriched, WBPaper00050990; WBPaper00061340 (5):
- idpc-5 (Intrinsically Disordered Protein, class C)
- nspb-12 (Nematode Specific Peptide family, group B)
- F14B6.2 (Lactamase_B domain-containing protein)
- abu-10 (Activated in Blocked Unfolded protein response)
- msp-49 (Major sperm protein 49)

Genes expressed here: enriched, WBPaper00050990; WBPaper00065841 (6):
Y18H1A.9, mfsd-10, srlf-3, acp-7, valv-1, ceh-30

Genes expressed here: enriched, WBPaper00050990 (138):
- nhr-182 (Nuclear Hormone Receptor family)
- ZC412.9 (uncharacterized protein)
- R08A2.1 (DUF236 domain-containing protein)
- Y73F8A.13 (BED-type domain-containing protein)
- ttc-5 (Tetratricopeptide repeat protein 5 OB fold domain-containing protein)
- Y43F4A.4 (2-oxoisovalerate dehydrogenase subunit alpha)
- Y71F9AR.4 (BON domain-containing protein)
- C01G10.17 (FIP (Fungus-Induced Protein) Related)
- C25E10.11 (INSulin related)
- mct-5 (Major facilitator superfamily (MFS) profile domain-containing protein)
- Y75B8A.13 (titin)
- dyf-2 (WD repeat-containing protein dyf-2)
- W09C5.12 (Leucine Rich repeat-containing domain protein)
- Y87G2A.19 (LITAF domain-containing protein)
- Y69H2.7 (ATP-dependent DNA helicase)
- hpo-38 (DUF19 domain-containing protein)
- C11D2.3 (BLOC-1-related complex subunit 5)
- R05D3.3 (Putative zinc finger protein R05D3.3)
- nmtn-1 (CTLH domain-containing protein;WD_REPEATS_REGION domain-containing protein)
- F29F11.20 (uncharacterized protein)
- K02E11.9 (pseudo)
- pqn-71 (Prion-like-(Q/N-rich)-domain-bearing protein)
- ZK470.6 (MD-2-related lipid-recognition domain-containing protein)
- ZK380.5 (pseudo)
- nlp-91 (Neuropeptide-Like Protein)
- scl-5 (SCP domain-containing protein)
- odr-10 (Serpentine receptor class r-10)
- rbm-28 (RRM domain-containing protein)
- spex-3 (Toxin)
- M04C7.3 (uncharacterized protein)
- nhr-124 (Nuclear Hormone Receptor family;Nuclear hormone receptor family member nhr-124)
- spd-1 (Protein regulator of cytokinesis 1)
- ceh-45 (Homeobox domain-containing protein)
- C35D10.8 (PH domain-containing protein)
- ppfr-4 (Serine/threonine-protein phosphatase 4 regulatory subunit ppfr-4)
- K01D12.15 (DNA-binding protein)
- F26A1.3 (non-specific serine/threonine protein kinase)
- Y47H9C.8 (NACHT_N domain-containing protein)
- fmil-1 (GAIN-B domain-containing protein)
- gid-7 (CTLH domain-containing protein;WD_REPEATS_REGION domain-containing protein)
- sri-14 (Serpentine Receptor, class I)
- syx-4 (Putative syntaxin-4)
- wac-1.1 (WW domain-containing protein)
- vab-23 (C4H2-type domain-containing protein)
- C04C3.9 (uncharacterized protein)
- ifa-4 (Intermediate filament protein ifa-4)
- Y39H10A.1 (Dauer Up-Regulated)
- Y71H2AM.3 (E3 ubiquitin-protein ligase E3D)
- ZK616.1 (RRM domain-containing protein)
- K02E11.5 (SCP domain-containing protein)
- lgc-31 (Neur_chan_memb domain-containing protein;Neurotransmitter-gated ion-channel transmembrane domain-containing protein)
- frm-8 (FERM and PDZ domain-containing protein 4)
- H12D21.2 (uncharacterized protein)
- Y45F10B.3 (RNA-binding protein)
- ZK757.1 (uncharacterized protein)
- B0379.7 (uncharacterized protein)
- F42A9.11 (uncharacterized protein)
- glb-12 (GLOBIN domain-containing protein)
- spg-20 (Inheritance of peroxisomes protein 1)
- F44G4.3 (uncharacterized protein)
- cdk-14 (Protein kinase domain-containing protein)
- Y71A12B.10 (PB1 domain-containing protein)
- W09D6.1 (AMP-dependent synthetase/ligase domain-containing protein)
- sst-20 (Sperm Specific Transcript)
- srab-12 (Serpentine Receptor, class AB (class A-like))
- Y55F3BR.2 (BPTI/Kunitz inhibitor domain-containing protein;EB domain-containing protein)
- T23F11.2 (Major sperm protein)
- Y76B12C.6 (TPR_REGION domain-containing protein)
- Y110A2AL.9 (CC domain-containing protein)
- clc-21 (CLaudin-like in Caenorhabditis)
- F14H3.15 (DUF281 domain-containing protein)
- tre-4 (Trehalase)
- gcy-19 (Guanylate cyclase)
- C45G7.13 (Ankyrin repeat protein)
- Y53F4B.20 (Aminopeptidase)
- tmem-138 (Transmembrane protein 138)
- hrg-10 (DUF833-domain-containing protein)
- bbs-5 (BBSome complex member bbs-5)
- col-50 (Nematode cuticle collagen N-terminal domain-containing protein)
- Y73B3A.7 (pseudo)
- snn-1 (ATP-grasp domain-containing protein)
- F10D7.4 (Galectin;ZP domain-containing protein)
- hic-1 (Lens fiber membrane intrinsic protein)
- srx-41 (7TM GPCR serpentine receptor class x (Srx) domain-containing protein)
- Y4C6B.1 (WH2 domain-containing protein)
- Y51H4A.8 (DUF4136 domain-containing protein)
- F08D12.12 (RING-type domain-containing protein)
- F55B12.10 (Thymosin beta-4)
- nspd-4 (Nematode Specific Peptide family, group D)
- mjl-1 (ABC2_membrane domain-containing protein)
- clk-2 (Telomere length regulation protein clk-2)
- ZK512.8 (uncharacterized protein)
- C18H7.1 (VWFA domain-containing protein)
- Y50C1A.2 (WD_REPEATS_REGION domain-containing protein)
- F53E4.2 (Ovule protein)
- magu-2 (MAGUK p55 subfamily member 5)
- W01D2.6 (9.7 kDa protein)
- Y43F8C.9 (MS Related Protein)
- ZC239.4 (BTB domain-containing protein)
- dnj-3 (J domain-containing protein)
- Y56A3A.33 (Exonuclease domain-containing protein)
- unc-7 (Innexin;Innexin unc-7)
- fipr-5 (FIP (Fungus-Induced Protein) Related)
- F13B6.3 (PA14 domain-containing protein)
- F15E6.10 (uncharacterized protein)
- F36A2.14 (CXXC-type domain-containing protein)
- mpst-4 (Putative thiosulfate sulfurtransferase mpst-4)
- tkr-1 (putative G-protein coupled receptor tkr-1)
- clec-233 (C-type lectin domain-containing protein)
- hsp-16.21 (SHSP domain-containing protein)
- nspe-2 (Nematode Specific Peptide family, group E)
- ZK105.13 (T20D4.11-like domain-containing protein)
- arrd-14 (Arrestin C-terminal-like domain-containing protein)
- set-31 (SET domain-containing protein)
- C34B7.1 (UPAR/Ly6 domain-containing protein)
- Y52E8A.2 (RING-type domain-containing protein)
- hda-2 (Putative histone deacetylase 2)
- hmg-6 (HMG box domain-containing protein)
- C24F3.2 (protein-tyrosine-phosphatase)
- F27E5.3 (uncharacterized protein)
- ZK353.10 (Cell division protein FtsL)
- stg-2 (STarGazin (mammalian calcium channel) homolog)
- F41E6.7 (uncharacterized protein)
- nuaf-5 (Arginine-hydroxylase NDUFAF5, mitochondrial)
- best-18 (Bestrophin homolog;Bestrophin homolog 18)
- Y45G5AM.4 (HTH_17 domain-containing protein)
- W05F2.7 (Hyphal_reg_CWP domain-containing protein)
- nspe-6 (Nematode Specific Peptide family, group E)
- ecps-2 (ECm29 Proteasome adaptor and Scaffold)
- Y48G8AR.2 (FYVE-type domain-containing protein)
- prp-4 (Pre-mRNA processing factor 4 (PRP4)-like domain-containing protein)
- F40F8.3 (Transmembrane protein 42)
- C15H9.11 (UPAR/Ly6 domain-containing protein)
- T07D10.1 (CX domain-containing protein)
- moc-1 (MoaB/Mog domain-containing protein)
- ctf-8 (Ctf8)
- Y18D10A.23 (Amino acid transporter transmembrane domain-containing protein)
- nssp-88 (Neuropeptide-Like Protein)

Genes expressed here: enriched, WBPaper00061340 (250):
aaim-1, abt-2, abu-14, abu-7, abu-8, acl-8, amx-2, arx-7, attf-5, B0222.5, B0302.5, bcl-11, brp-1, C01G12.13, C02G6.3, C03E10.3, C04A11.1, C05G5.7, C06G3.3, C06G4.6, C07G3.8, C17E4.10, C18B10.6, C18E9.7, C29F9.2,
C31G12.4, C34E11.2, C44C10.9, C48B4.10, C49F8.1, cah-3, cal-5, ceh-18, chhy-1, chs-2, cht-2, cht-6, chtb-3, clec-231, clec-67, col-176, comt-5, cpb-1, cpg-8, crtc-1, cyp-31A2, D1086.2, D2096.6, daam-1, dpf-1,
dpsm-1, drd-50, E01G6.1, egl-23, ell-1, exc-12, eyg-1, F02C12.1, F02C12.3, F14D7.12, F14H3.14, F15B9.11, F15E6.5, F20B10.3, F20H11.4, F21C10.13, F23D12.4, F25B3.2, F26F12.4, F30F8.1, F32E10.9, F36A4.2, F36H5.8, F42G4.2, F42G4.5,
F46C5.10, F47B8.8, F48G7.8, F49B2.6, F49F1.7, F52A8.3, F52C6.12, F52G3.5, F53B3.3, F56A8.8, F56D2.5, F59B10.3, fbxa-143, fbxa-65, fbxb-22, fbxb-68, fbxc-37, feh-1, fip-2, fipr-3, fipr-6, fipr-7, fipr-8, fkh-9, flp-15,
fpn-1.1, gcc-1, grl-11, gst-12, gst-27, gst-5, hir-1, his-16, his-4, his-55, idpa-2, idpc-1, idpc-2, idpc-3, idpc-4, idpc-6, idpc-7, idpp-10, idpp-11, idpp-12, idpp-5, idpp-7, idpp-8, ifa-1, K01C8.2,
K02D10.3, K07D4.4, K08D12.8, kel-8, lec-4, lgc-33, lpd-3, lron-1, lron-2, lrpc-1, M153.3, M176.5, madf-9, mam-1, mam-7, mrp-2, mtig-1, nas-15, nas-6, nas-8, nep-12, nhr-225, nhr-238, nhr-274, nhr-50,
nhr-61, nlp-4, nspb-10, nspb-11, nspb-6, nspb-7, nspb-8, nspb-9, otpl-1, otpl-8, pat-12, pck-1, phg-1, piit-1, pitr-3, pkg-2, plk-3, plpr-1, pqn-10, pqn-26, pqn-36, pqn-63, pqn-67, pqn-74, prdm-14,
prmn-1, prom-1, R02F11.1, R03C1.1, R07B1.9, R09E12.9, R12A1.3, rege-1, rfip-1, rilp-1, scl-3, scpl-1, scpr-1, sdz-11, sel-7, slc-17.5, sma-5, smex-2, sod-3, spe-43, spig-13, spig-3, srd-46, sre-51, srg-5,
srh-89, srp-6, sru-44, srxa-8, srz-97, sup-35, T01B4.3, T03F6.10, T07F12.4, T10E9.14, T10H10.2, T19D7.7, T21E3.2, T24C12.4, T24F1.7, T24H10.4, T25E4.1, T28C12.6, tbx-37, trcs-1, tre-5, trp-1, twk-21, uggt-2, ugt-11,
ugt-2, W03F8.6, W04G3.7, W06A7.4, W08E12.2, W08E12.4, W09D6.4, wee-1.1, Y12A6A.1, Y50D4A.10, Y51H4A.938, Y51H7BR.8, Y54G2A.11, Y57G11C.1144, Y74C10AR.2, Y75B7AR.1, Y92H12A.2, ZC449.8, ZC455.1, ZK1010.8, ZK1128.7, ZK622.4, ZK622.5, ZK662.2, ZK673.5

Genes expressed here: enriched, WBPaper00061340; WBPaper00065841 (39):
pqn-35, H01G02.1, srlf-35, fipr-2, C53B7.3, F41C3.8, lagr-1, nhr-117, nhr-7, fipr-4, vamp-8, Y73F4A.2, C48B4.11, let-23, ttr-21, spe-10, C54G4.4, nhr-237, M88.4, ZK863.8, lact-7, T23G5.3, lgc-27, let-805, hpo-26,
sptl-2, F41H10.5, cest-35.1, ZC328.3, ttr-26, gpx-3, K06A4.7, F20G2.1, nhr-201, kin-33, nhr-28, soc-1, spi-2, ttr-27

Genes expressed here: enriched, WBPaper00065841 (345):
nhr-10, otpl-7, T25G12.11, ptr-16, wrt-6, abf-6, F01D5.6, let-653, osta-3, aat-1, cpg-23, C01B10.11, W10C8.6, best-2, spi-1, cutl-8, F10D11.6, crmb-1, B0393.5, C45B11.6, C02H6.1, pugs-4, C37C3.12, C02B8.12, Y46G5A.29,
K02G10.15, F33A8.7, Y65A5A.1, T16G1.2, cutl-9, cyp-33C5, D1086.18, T13C2.2, T19A5.3, nlp-8, srh-77, K12G11.6, D1086.19, mam-8, C11H1.9, nadk-1, T17H7.7, spp-13, F56D3.1, taf-7.1, C15F1.2, cyp-33A1, C46H11.2, C05D12.2, nuc-1,
lpr-5, T21D12.12, C52G5.2, lips-3, cgt-3, T28D6.4, F13B6.2, che-14, oac-46, C06E7.4, lpr-1, agmo-1, ncx-8, F44E2.4, tsp-16, ltd-1, atln-2, col-97, idpp-15, Y116A8B.4, C49H3.16, cutl-29, ncx-9, srz-44, F09B12.7,
ZC190.4, dex-1, cutl-24, ZK154.1, mlt-8, F31D4.8, C17C3.15, lim-7, fshr-1, col-14, B0222.15, col-105, dbd-9, T26H2.10, sru-27, Y60A3A.21, mlt-9, dpy-13, nas-13, pqn-89, ptr-4, C16B8.2, dpy-31, dhs-16, col-111,
F39D8.3, Y46H3A.4, C34C12.6, Y57E12AR.1, col-174, cutl-21, R08A2.5, wrt-5, svh-1, C36B7.5, dbd-5, C07E3.10, cpg-22, F56D5.3, abch-1, ptr-2, C55A6.6, H03E18.1, tat-3, hpo-36, C04C3.14, atf-8, cdc-50.B, B0228.9, hsp-43,
cpg-18, T19B10.2, cuti-1, ZK84.1, hil-7, W06A11.1, col-109, vem-1, F57G12.2, srh-207, R102.11, F47G9.4, ifc-2, R05G9R.1, ptr-10, elf-1, W02A2.9, T06D8.10, C08G9.2, C30G12.4, Y48G8AL.16, blmp-1, nsy-4, col-68, R10E12.2,
col-177, T07F10.3, F56B3.2, best-24, gtl-2, bus-10, strm-1, B0403.5, grd-12, gon-2, cyp-33D3, faah-1, F38H4.3, dao-6, bus-19, Y41C4A.11, grd-16, B0218.5, hsp-16.20, R03H10.2, lin-42, suro-1, C05D9.4, F57F5.3, dbd-8,
cpn-2, cyp-33E2, D1053.3, lips-9, grl-12, K03H9.3, dbd-15, lin-26, R07E5.4, col-33, C14F11.4, C05D12.7, col-89, idpp-16, lips-7, C54E4.4, C07E3.3, ttr-22, lpr-3, pqn-31, Y116A8C.29, hex-5, cutl-17, ZC116.1, C26B9.3,
col-173, best-1, T16H12.9, eat-20, F13B6.1, col-61, sox-3, M03E7.2, rig-4, lon-8, grl-18, F09F9.1, Y38H6A.5, cepr-104.2, bigr-1, F36H1.11, inx-5, F18E9.4, mboa-1, dbd-7, npr-41, R02E4.3, F58E6.13, Y32G9B.1, fcmt-1,
ptr-15, grl-26, dyf-4, lec-7, ZK262.2, nhr-25, daf-6, B0564.2, dhs-5, ttr-28, W09G12.10, bed-3, sem-2, Y54F10AM.6, abu-12, nhr-53, C04A2.15, atf-2, Y45F10D.14, W02F12.8, Y105E8A.13, ZC449.5, cest-35.2, C18D11.1, lpr-4,
dbd-14, col-154, mab-7, col-113, acs-3, F59F5.7, R08F11.4, cutl-4, F38A6.8, txdc-12.1, srlf-19, Y9D1A.2, F32A5.4, elo-6, mltn-13, tat-2, let-4, mua-3, C35A11.2, C01G10.4, acn-1, col-186, cdh-3, cest-17, C01G10.5,
ram-5, Y71G12B.25, tag-275, M03F4.6, F49C12.7, paqr-3, R10D12.7, kin-9, ptr-17, srt-69, Y48G8AL.12, F32D8.7, noah-2, Y73F4A.3, mam-5, grh-1, aff-1, cyp-13A12, ceh-43, col-48, H10E21.4, hhat-1, his-8, pgp-15, C11H1.5,
F31E3.12, srlf-12, sms-5, qua-1, aagr-4, ttr-29, F33D4.6, col-69, F46G11.2, pqn-94, ant-1.2, gtr-1, ptr-18, srd-5, bus-24, abcx-1, sqt-3, W06F12.2, far-7, linc-109, cutl-28, T25D10.1, T08G5.2, jud-4, abu-13,
C09F12.2, col-34, lpr-6, Y53F4B.27, C06G1.1, ptr-1, tsp-3, unc-95, phlp-2, sdz-8, cyp-13A5, ZK792.4, F14F8.8, otpl-5, ncr-1, nhr-202, lipl-6, lgc-21, cutl-20, fbxa-105

Genes expressed here: partial, WBPaper00044287 (4):
K05B2.2, nemp-1, cyld-1, magu-1
